Curated Gene Ontology annotations of one organism
Evidence codes: ISS sequence or structural similarity

extracellular region (cellular component, GO:0005576)
- A0A976XKR0 (Beta/delta-urticatoxin-Dm2a): located in, ISS

Organism: Dendrocnide moroides
